Organism: Rattus norvegicus
Source: Gene Ontology annotations
Aspect: biological process
Evidence codes: IBA biological aspect of ancestor; IEA electronic annotation; IEP expression pattern; ISO sequence orthology; ISS sequence or structural similarity

Genes annotated directly (25):
- Abcb1a (ATP binding cassette subfamily B member 1A): involved in, IEP PMID:15279876
- Abcb1b (ATP-binding cassette, sub-family B member 1B): involved in, IEP PMID:15279876
- Adam19 (ADAM metallopeptidase domain 19): involved in, ISO
- Adgrg6 (adhesion G protein-coupled receptor G6): involved in, ISO
- Birc6 (baculoviral IAP repeat-containing 6): involved in, IEA; ISO
- Cited1 (Cbp/p300 interacting transactivator with ED-rich tail 1): involved in, ISS; ISO
- Cul7 (cullin 7): involved in, ISS; ISO
- Cyp4a1 (cytochrome P450, family 4, subfamily a, polypeptide 1): involved in, IEP PMID:15708123
- Dcn (decorin): involved in, IEP PMID:16987756
- E2f7 (E2F transcription factor 7): involved in, ISS; IEA; ISO
- E2f8 (E2F transcription factor 8): involved in, ISS; ISO
- Fbn2 (fibrillin 2): involved in, ISO
- Lep (leptin): involved in, IEA; ISO
- Lhx3 (LIM homeobox 3): acts upstream of or within, ISO | involved in, IEA
- Lhx4 (LIM homeobox 4): acts upstream of or within, ISO | involved in, IEA
- Mc2r (melanocortin 2 receptor): involved in, IEP PMID:15781985
- Mme (membrane metallo-endopeptidase): involved in, IEP PMID:1547865
- Nodal (nodal growth differentiation factor): involved in, IEA; ISO
- Phlda2 (pleckstrin homology-like domain, family A, member 2): acts upstream of or within, ISO | involved in, IBA
- Plac1: involved in, ISS; IEA; ISO
- Pparg (peroxisome proliferator-activated receptor gamma): acts upstream of or within, ISO | involved in, ISO
- Rtl1 (retrotransposon-like 1): involved in, IBA; ISO
- Rxra (retinoid X receptor alpha): acts upstream of or within, ISO | involved in, IEP PMID:16135695
- Tex19.1 (testis expressed 19.1): involved in, IBA
- Tex19.2 (testis expressed gene 19.2): involved in, IBA

Genes annotated directly: acts upstream of or within, ISO (37):
Ccdc134, Ttpa, Met, Etnk2, Pgf, Dlx3, Vwf, Map3k4, Dnmt3l, Ndp, Ada, Cdx4, Htra1, Llgl2, Ppard, Birc2, Hnf1a, Hsp90ab1, Cox6b2, Peg10, Gjb3, Etv2, Alkbh1, Il11ra1, Gse1,
Cdkn1c, Serpine1, Notch2, Ascl2, Ccnf, Rps6, Cdkn1b, Mapk14, Pbrm1, Rtcb, Cdx2, Hsd17b2

Further genes annotated to more specific terms (159):
Ggnbp2, Prdm1, Arid1a, Bsg, Zfp36l1, Pdgfb, Krt8, Cts7, Stk3, Tppp3, Setd2, Pcdha10, Tmed2, Slc8a1, Vim, Sp3, Pcdhac2, Plcd1, Kiss1, Grb2, Ghsr, Epor, Pcdha5, Ptgs2, Hif1a,
Gjb2, Trim28, Zfat, Hsf1, Fbxw8, Lif, Plk4, Sap130, Akt1, Ovol2, Nr2f2, Rbm15, Pcdha12, Cited2, Vdr, Egfr, Fgfr2, Ctsb, Parp1, Parp2, Cdh1, Ptn, Hand1, Grhl2, Taf10,
Snai1, Ccn1, Stox2, Vash1, Sox15, Senp2, Arnt, Bptf, Med1, Pcdha4, Ghrl, Bmp5, Dnajb6, Asz1, Prnp, Pcdha13, Erf, Ncoa6, Adm, Sfrp4, Epas1, Nfe2, Cd36, Hes1, Egln1,
St14, Hey2, Il10, Bmpr2, Apela, Rspo3, Tfeb, Hectd1, Foxd3, Rbpj, Wnt2, Stk4, Ncoa1, Gjb5, Wnt7b, Pcdha11, Gja1, Mdfi, Hs6st1, Pcdha3, Dedd, Krt19, Mir127, LOC134486712, Pcdh12,
Spint1, Gcm1, Plcd3, Men1, Cd36l1, Bmp7, Hey1, Map2k1, Pcdha7, Csf2, Esr1, Fosl1, Ptgis, Tcf23, Itga4, Rxrb, Cebpb, Vash2, Ncoa3, Igf2, Dcaf13, Pkd1, Lef1, Zfp84, Eomes,
Cts8, Gata2, Ervfrd-1, Syde1, Pcdhac1, Mapk1, Pla2g4a, Mapk3, Vcam1, Stc1, Prdx3, Ndrg3, Stc2, Pcdha2, Pcdha6, Fzd5, Spint2, Dazap1, Palld, Pcdha1, Socs3, Ldoc1, Sp1, Plg, Ctsl,
Gab1, Nsdhl, Wdr83, Esrrb, Junb, Zfp568, Pcdha8, Ash1l, Pcdha9

GO term: placenta development
The process whose specific outcome is the progression of the placenta over time, from its formation to the mature structure. The placenta is an organ of metabolic interchange between fetus and mother, partly of embryonic origin and partly of maternal origin.
Identifier: GO:0001890
Synonyms: placental development; placentation
Parent terms: is a animal organ development
Child terms with annotated genes: embryonic placenta development (127); maternal placenta development (54); placenta blood vessel development (37)
